Irbesartan Action Pathway
Mus musculus, PathWhiz, Enrichment Map gene sets

Identifier: PW000281
Note: members projected from human orthologs

Genes (6):
- Ace (angiotensin I converting enzyme)
- Agt (angiotensinogen)
- Agtr1a (angiotensin II receptor, type 1a)
- Gnaq (guanine nucleotide binding protein, alpha q polypeptide)
- Gnb1 (guanine nucleotide binding protein (G protein), beta 1)
- Gng2 (guanine nucleotide binding protein (G protein), gamma 2)
